# prerubral area

Organism: Mus musculus (genes given as human orthologs)
Source: Harmonizome dataset Allen Brain Atlas Adult Mouse Brain Tissue Gene Expression Profiles
Set type: tissue
Association: gene-tissue associations by differential expression of gene across tissues
Measurement: gene expression by in situ hybridization

High expression (180):
ZYG11A, SLC10A1, ADGB, C8orf76, ARHGAP29, ITGAE, PLEKHA8, ZNF43, DNHD1, BATF3, OR51B6, CES5A, IL9R, PRPF40B, CLPTM1L, FAM161A, MAP3K21, NEDD9, ADGRV1, NAA50, PPP3R2, SLCO1B3, RPGR, ISG20, CFAP251,
YWHAQ, RGR, GPR146, TMPRSS3, CYP2F1, ACMSD, LCN8, AMN, LIX1, DNAAF19, GFRA4, SURF6, MAGEH1, FKBP10, RHCG, SLC45A2, TDP1, OR52I2, TH, SRPX, DCSTAMP, PLB1, PDCD1, ZNF773, BNIP2,
LSS, CAPN13, YDJC, TRNT1, SLC6A3, KLK10, LYPD8, CHRNB3, PCDHB3, B3GALT4, TTLL10, LCA5L, MBOAT1, RECQL, TWIST2, SNAPC5, VWDE, RPS8, ARHGAP6, DDC, CFAP107, LYZL4, SLC25A41, OVCA2, SRPK3,
LY6D, GCH1, C4orf51, SLC45A1, SHD, OR4K1, TMEM132C, KLHL1, KLRD1, TBC1D10B, MEX3D, MEFV, LTBP1, UGT1A4, FGF16, ADAM30, GUCY2C, GPR82, GTSF1L, STAM, STKLD1, RNASE12, MAGOHB, LETM2, POLDIP3,
ABRA, TSPAN2, TACC3, SCX, KNTC1, MGST2, VWC2L, CLRN1, UBE3D, SPO11, NTSR1, PMS1, PLA2G1B, TRMT10C, NELL1, TEKTL1, NUDT7, NCAPG, PYCR2, GHSR, CTPS1, ISL2, PITX2, RLN3, CHCHD2,
RIPPLY2, NUP155, AGPAT4, UGT1A1, SLC22A2, CFAP96, SLC22A16, IGSF10, FOXA1, SCGB3A1, FAM13C, IL5, IQCK, SLC18A2, PTH1R, FHIP1A, TAF7L, DNAH5, SGMS1, CGA, BPIFB3, INVS, KCNS3, PLA2R1, DPPA5,
DRD2, CBLN4, ACE2, RIBC1, PTGS1, AGBL4, PEG3, OPALIN, DNAJC3, TPH1, LRRC24, GHDC, C9orf152, IQCJ, DEPDC1B, TFR2, HMX3, MRGPRD, OLIG1, ABCA1, PIGL, CFTR, CST6, POSTN, CREBZF,
VGLL1, POC1B, PTGER2, LSM1, SYNGR1

Low expression (148):
C2orf81, HTR5A, SPEF2, C1QTNF3, TERB2, TOMM40, RSPO2, MCM6, CD3D, PPIL6, PRSS22, ISLR2, GLOD5, CCT6B, DENND4C, TRIB1, TADA2A, ANKLE1, TNFSF8, SERINC4, MAPK4, C20orf173, MORN5, BSND, GATA4,
SYCP3, CRYGS, C11orf86, DPP3, GMPPB, PLPPR1, EYA2, UBA1, PCLAF, PCDHGB7, CD84, CALR3, TOR3A, BLOC1S3, ANKDD1B, STX19, OR5I1, SENP1, ITGA8, GALNT4, TNFAIP8, CD36, HSCB, MIOX, CCDC39,
NEU2, C17orf67, GRXCR2, TAGLN2, CHST9, ADORA2A, KDM5C, GDF9, CD22, SLC12A4, NANOG, PSPN, BAZ1A, DPT, TTR, FSIP1, GM2A, NRAS, TCEANC, ESPNL, RAB8B, TM9SF1, B3GNT2, HOXD4, PFN4,
DNAL1, SALL3, GALNT7, USB1, BCDIN3D, OSR1, SMAD3, GNA13, MMP8, ADTRP, PDZRN3, TAS2R46, MAPKAPK3, RNF41, OR1M1, TRDN, CLDN18, RGMB, YAE1, SERPINB7, KLHDC7A, POLI, TM2D2, SMPX, GRAP,
DMP1, OR13J1, DAPP1, C16orf46, MICB, CNOT8, POLR2G, ALOX12B, FAM228B, NAT2, SEPHS2, CXorf66, SPATA21, GPX7, ADH1C, KATNBL1, OR51A7, ATL2, PUS3, ASTE1, IL18, POU4F2, CFLAR, RAB32, GP9,
SERP1, RBIS, OR13A1, PRSS38, SPMIP8, KIF4A, ADRA2A, GLIS3, PIEZO2, CCDC121, TBX15, PRSS33, HSPB2, HMGCLL1, RBMX, HOXA6, STARD13, NFAM1, PPP1R3B, DUSP18, GATA6, TMEM178A, GPAM
